# DNA-binding transcription factor activity

Organism: Gallus gallus
Source: Gene Ontology annotations
Aspect: molecular function
Further genes annotated only to more specific terms: 369
Evidence codes: IBA biological aspect of ancestor; IDA direct assay; IEA electronic annotation; ISA sequence alignment; ISS sequence or structural similarity; NAS non-traceable author statement

A transcription regulator activity that modulates transcription of gene sets via selective and non-covalent binding to a specific double-stranded genomic DNA sequence (sometimes referred to as a motif) within a cis-regulatory region. Regulatory regions include promoters (proximal and distal) and enhancers. Genes are transcriptional units, and include bacterial operons.

Genes annotated directly (11):
- SMAD3 (SMAD family member 3): enables, ISS
- PITX1 (paired like homeodomain 1): enables, IDA PMID:23995701; IEA
- REL (REL proto-oncogene, NF-kB subunit): enables, NAS PMID:9372964; IEA
- ZBTB7A (zinc finger and BTB domain containing 7A): enables, ISS; IEA
- LHX1 (LIM homeobox 1): enables, IEA; ISS; ISS PMID:20711475
- HNF4A (hepatocyte nuclear factor 4 alpha): enables, IDA (occurs in nucleus) PMID:24418194; IEA
- VDR (vitamin D (1,25- dihydroxyvitamin D3) receptor): contributes to, IEA | enables, IEA
- EGR1 (early growth response 1): enables, ISS; ISA PMID:9501495
- GATA4 (GATA binding protein 4): contributes to, IEA | enables, IEA
- GLI2 (GLI family zinc finger 2): enables, ISS
- CEBPA (CCAAT/enhancer binding protein alpha): enables, IDA (occurs in nucleus) PMID:24418194; IEA

Genes annotated directly: enables, IEA (409):
CREB3L3, TFCP2L1, NR2E1, RORBL, FEV, IRF11, TBX3, POU1F1, LOC101748577, E2F5, CREBL2, PLAG1, RUNX2, NR2E3, NFE2L1, ETV6, LOC101747443, A0A8V0X7S8, STAT2, TFAP2A, A0A8V0XY91, HOXD4, A0A8V0YNK0, A0A8V0YT17, NFIA,
Pou5f3, NKX2-4, FOXJ2, CCDC160, TBX21, CSRNP2, IRF4, A0A8V0WZZ8, NR4A3, IRF1, CEBPB, TEAD3, ZBTB17, TBX18, RBPJ, PPARD, NR4A2, POU4F1, KLF15, MTF1, SOX21, PAX5, POU4F1L, TBX6, NR6A1,
STAT5A, BCL6, ZNF341, C2H8ORF76, TBX4, ZGPAT, FOXN3, SPIC, FOXI1, SPDEF, NKX2-1, POU3F1, FOXE3, GATA5, ZNF410, GCM1, IRF8, A0A8V0YFC9, NR2C2, ETS2, ELF3, POU3F4, LOC112530140, TP73, SIM1,
PAX7, BATF3, CTCF, YY2, A0A8V0ZS51, NFIC, NEUROD2, FOXQ1, NKX6-2, CREB1, ATF2, FOXO6, A0A8V0ZYL9, IRF6, NEUROD1, MAFA, NKX2-2, ATF6B, FOXA1, INSM2, NFX1, NFATC1, CEBPG, LOC107056377, NFKB1,
NFATC3, RFX2, ETV3L, GRHL3, NKX3-1, HOXD10, HOXB7, A0A8V1ADP3, RARB, PGR, HOXA7, ARNT2, RFX4, ELK4, STAT4, NPAS2, HINFP, MYC, XBP1, NR2F6, MYCN, HEY1, NR1H4, TBXT, TBX15,
NKX2-5, NR1H3, LBX1, ESRRG, HOXA4, ZNF367, POU2F1, ETS1, MYB, HOXB8, E2F7, HOXD1, NR2F2, TFAP2D, GRHL2, UBP1, MKL1, SREBF1, RFX5, NFILZ, HNF1B, FOXJ1, ALX1, FOXG1, E2F6,
LOC419888, EBF2, FOXI3, TP63, LOC777082, RORA, TCF12, MECOM, ZHX3, CREBRF, JUND, TRPS1, FOXN1, RREB1, A0A8V0ZWT4, GRHL1, A0A8V0XN14, FOXP2, GSC2, NR2F1, HHEX, POU6F2, CREM, AHDC1, SOX7,
NR4A1, KLF11, ETV3, SIM2, HSFX4, ELF2, ZEB1, NFIL3, ESR2, EHF, SIX5, NR1D1, BACH2, HOXA2, LOC427656, ARNTL2, TEAD1, POU3F3, GATA2, HOXB1, TWIST1, JUN, EPAS1, PAX2, RARA,
HOXD8, ASCL1, ONECUT1, MESP2, NFAT5, OTX1, HOXC8, HOXA3, TLX2, PLAGL1, A0A8V1ADS8, A0A8V0YYM3, BACH1, SOX6, MAF, SATB1, PAX6, NR2C1, PPARA, HOXB2, THRB, HNF4beta, PASD1, FOXO4, SOX8,
HIC1, VAX1, OLIG2, A0A8V0ZQH1, BATF, NRF1, CSRNP1, IRF5, MAFG, MYOD1, GATA3, CRAMP1, EBF3, RXRA, STAT1, SPI1, CARF, FLI1, MEOX2, SREBF2, PBX3, E2F8, PITX2, HOXC13, POU4F2,
FOSL2, ZIC3, FOXA2, TLX3, A0A8V0XX09, JDP2, HNF4G, ETV4, E2F3, A0A8V0XME4, MNT, ETV5, TEF, NFKB2, MITF, TCF7L2, HOXB4, IRF2, HOXB3, RUNX1, TEAD4, PBX4, CREB3L1, KLF5, TBX1,
A0A8V0X0V1, NOBOX, TBX19, E2F2, TP53, OTX2, CREB3L2, TCF3, PPARG, ETV1, TBR1, NR5A2, HOXA6, NFXL1, HOXD3, FOXB1, AHR1A, EBF1, ELF1, THRA, A0A8V0XBV1, MESP1, RELA, EOMES, TBX20,
A0A8V0YIC8, ARNTL, RORB, MAFB, PURA, TFAP2C, MYCL, REST, ATF7, SATB2, FOXO1, HSF5, RXRG, A0A8V0YCN1, NFIB, CRX, TBX22, KLF12, ESR1, NFATC2, NFYA, HSFX2, TCFL5, HOXA5, NR3C1,
CEBPD, LOC121107540, NR3C2, DACH1, NR1I3, ATF4, ZIC1, ERG, TFEB, FOXD1, FOXK2, ZNF148, ATF1, SOX9, ETV7, GLI3, POU4F3, A0A8V0ZUX2, GATA6, CREB5, ZNF628, PITX3, HOXB5, NR1D2, A0A8V0ZIL0,
A0A8V0YYW8, SOX11, HOXA1, ESRRB, HEYL, FOXL2, GSX1, SOX30, NR5A1, RFX3, FOXK1, HOXB6, ZBTB7B, TBX2, ARNT, LMX1B, A0A1D5P264, RFX8, CREB3L4, MGA, HLF, GATA1, MEF2C, MSGN1, IRF7,
A0A8V0YHD2, HSFX5, AR, FOXP1, MAFF, FOXL1, RBPJL, MEOX1, TFCP2, FOS, RUNX3, GABPA, STAT6, NFIX, CLOCK, ELF5, TFAP2B, KLF7, TLX1, RFX6, TFAP2E, FOXP4, E2F1, PBX1, MEF2A,
ELK3, A0A3Q3B2P0, POU3F2, RORC, NFE2L2, LOC107051255, ONECUT2, FOXE1, LOC107050199

Genes annotated directly: enables, IBA (65):
A0A8V0WZT7, A0A8V0X0F5, A0A8V0X3C2, A0A8V0X3L5, A0A8V0X5S1, A0A8V0X5W2, A0A8V0X5X3, A0A8V0X7W3, A0A8V0X8N2, A0A8V0YE59, A0A8V0ZS31, A0A8V1A352, A0A8V1A7U3, A0A8V1A872, A0A8V1ADL2, A0A8V1AGV7, BCL11A, BCL11B, CDX1, CDX4A, E4F1, FEZF1, FEZF2, GFI1, GPBP1,
GPBP1L1, GTF2I, GZF1, HOXA9, HOXB9, HOXC9, IKZF1, IKZF3, IKZF4, IKZF5, LOC100857850, LOC107053919, LOC121107783, LOC121108662, LOC121108667, LOC769660, MAX, MLXIP, MLXIPL, MNX1, PKNOX1, PKNOX2, PRDM5, ZBTB48, ZFP64,
ZNF212, ZNF276, ZNF335, ZNF362, ZNF366, ZNF395, ZNF462, ZNF652, ZNF76, ZNF767, ZNF7L, ZNF821, ZNF827, ZNFY4, ZUFSP

Genes annotated directly: enables, IEA; ISS (11):
- FOXD3 (forkhead box D3)
- HIF1A (hypoxia inducible factor 1 alpha subunit)
- HNF1A (HNF1 homeobox A)
- HOXD13 (homeobox D13)
- MAFK (MAF bZIP transcription factor K)
- MYOG (myogenin)
- SOX10 (SRY-box 10)
- SRF (serum response factor)
- STAT3 (signal transducer and activator of transcription 3)
- TBX5 (T-box 5)
- ZBTB14 (zinc finger and BTB domain containing 14)

Genes annotated directly: enables, IEA; IBA (12):
FOXM1, FOXN4, HSF2, FOXN2, A0A8V0YKD7, HSF3, MYRF, HSF4, HSFX6, MYRFL, HSF1, ATOH8

Genes annotated directly: enables, IBA; IEA (10):
- PRDM1 (PR/SET domain 1)
- A0A8V0ZVE5
- CDX2 (caudal type homeobox 2)
- HOXD9 (homeobox D9)
- PRDM10 (PR domain 10)
- GTF2IRD1 (GTF2I repeat domain containing 1)
- ZNF639 (zinc finger protein 639)
- A0A8V0YFC0
- PLAGL2 (PLAG1 like zinc finger 2)
- IKZF2 (IKAROS family zinc finger 2)

Identifier: GO:0003700
Synonyms: DNA binding transcription factor activity; gene-specific transcription factor activity; sequence-specific DNA binding transcription factor activity
Parent terms: is a transcription regulator activity
Child terms with annotated genes: DNA-binding transcription factor activity, RNA polymerase II-specific (786); DNA-binding transcription activator activity (284); DNA-binding transcription repressor activity (170); ligand-modulated transcription factor activity (58)
